# ARHGAP5

Organism: Homo sapiens
Source: miEAA, NPInter mature

microRNAs (87):
hsa-miR-424-5p, hsa-miR-495-3p, hsa-miR-144-3p, hsa-miR-501-3p, hsa-miR-204-5p, hsa-miR-18b-3p, hsa-miR-582-3p, hsa-miR-374a-3p, hsa-miR-369-3p, hsa-miR-449b-3p, hsa-miR-646, hsa-miR-3065-3p, hsa-miR-3157-5p, hsa-miR-18b-5p, hsa-miR-338-3p, hsa-miR-146b-5p, hsa-miR-410-3p, hsa-miR-15b-3p, hsa-miR-29a-3p, hsa-miR-15b-5p, hsa-miR-542-3p, hsa-miR-195-3p, hsa-miR-33a-3p, hsa-miR-3167, hsa-miR-146a-3p,
hsa-miR-365a-3p, hsa-miR-18a-3p, hsa-miR-548d-3p, hsa-miR-424-3p, hsa-miR-543, hsa-miR-365b-3p, hsa-miR-1243, hsa-miR-493-5p, hsa-miR-3123, hsa-miR-522-3p, hsa-miR-409-5p, hsa-miR-454-3p, hsa-miR-126-3p, hsa-miR-551b-3p, hsa-miR-4735-5p, hsa-miR-29b-2-5p, hsa-miR-16-1-3p, hsa-miR-4282, hsa-miR-876-3p, hsa-miR-7153-5p, hsa-miR-376a-5p, hsa-miR-549a-3p, hsa-miR-374c-5p, hsa-miR-876-5p, hsa-miR-497-3p,
hsa-miR-34a-3p, hsa-miR-221-3p, hsa-miR-103a-2-5p, hsa-miR-507, hsa-miR-586, hsa-miR-1236-3p, hsa-miR-323a-3p, hsa-miR-491-3p, hsa-miR-655-3p, hsa-miR-616-3p, hsa-miR-4311, hsa-miR-382-5p, hsa-miR-373-3p, hsa-miR-466, hsa-miR-6838-5p, hsa-miR-29b-1-5p, hsa-miR-548g-3p, hsa-miR-340-5p, hsa-miR-129-5p, hsa-miR-15a-3p, hsa-miR-211-5p, hsa-miR-1202, hsa-miR-770-5p, hsa-miR-590-3p, hsa-miR-5688,
hsa-miR-150-3p, hsa-miR-625-3p, hsa-miR-29c-3p, hsa-miR-557, hsa-miR-367-3p, hsa-miR-196a-3p, hsa-miR-32-3p, hsa-miR-224-3p, hsa-miR-186-3p, hsa-miR-4291, hsa-miR-374b-3p, hsa-miR-922
